Set: regulation of mast cell degranulation
Species: Homo sapiens
Database: Harmonizome dataset GO Biological Process Annotations 2023
Description: Any process that modulates the frequency, rate, or extent of mast cell degranulation. (Gene Ontology, GO_0043304)
Link: http://amigo.geneontology.org/amigo/term/GO_0043304
Set type: biological process
Association: gene-biological process associations from curated gene annotations
Measurement: association by literature curation

Genes (15):
ADGRE2, CD300A, CD84, FER, FERRY3, FES, FGR, GAB2, IL4, LGALS9, LYN, SPHK2, STXBP2, SYK, UNC13D
